Organism: Saccharomyces cerevisiae S288C
Source: Gene Ontology annotations
Aspect: molecular function
Evidence codes: IDA direct assay; IMP mutant phenotype

Genes annotated directly (1):
- SAE2 (ssDNA endodeoxyribonuclease SAE2): enables, IMP (has input SGD:S000217771) PMID:18042458; IDA (has input SGD:S000217771) PMID:25231868; IDA (has input SGD:S000217771) PMID:29321177; IDA (has input SGD:S000217771) PMID:30819891

Further genes annotated to more specific terms (2):
DCS1, DRN1

GO term: nuclease activator activity
Binds to and increases the activity of a nuclease.
Identifier: GO:0170053
Parent terms: is a enzyme activator activity
Child terms with annotated genes: ribonuclease activator activity (2)
